GO term: choline transmembrane transporter activity
Species: Rattus norvegicus
Database: Gene Ontology annotations
Description: Enables the transfer of choline from one side of a membrane to the other. Choline (2-hydroxyethyltrimethylammonium) is an amino alcohol that occurs widely in living organisms as a constituent of certain types of phospholipids and in the neurotransmitter acetylcholine.
Identifier: GO:0015220
Synonyms: choline permease activity
Parent terms: is a transmembrane transporter activity
Child terms with annotated genes: choline:sodium symporter activity (1)
Aspect: molecular function
Evidence codes: IBA biological aspect of ancestor; IDA direct assay; IEA electronic annotation; IMP mutant phenotype; ISO sequence orthology; ISS sequence or structural similarity; NAS non-traceable author statement

Genes annotated directly (12):
- Slc6a8 (solute carrier family 6 member 8): enables, IDA PMID:1633856; NAS PMID:8297374
- Flvcr2 (FLVCR choline and putative heme transporter 2): enables, ISS; IEA; ISO
- Slc35f3 (solute carrier family 35, member F3): enables, ISO
- Slc35f5 (solute carrier family 35, member F5): enables, ISO
- Slc22a1 (solute carrier family 22 member 1): enables, ISS; IEA; ISO
- Slc22a2 (solute carrier family 22 member 2): enables, IDA PMID:11553644; ISO
- Slc35f4 (solute carrier family 35, member F4): enables, ISO
- Slc5a7 (solute carrier family 5 member 7): enables, IDA PMID:10649566; IMP PMID:10649566; ISO
- Slc22a3 (solute carrier family 22 member 3): enables, ISS; ISO
- Slc44a1 (solute carrier family 44 member 1): enables, IMP (occurs in brain) PMID:19519661; ISS; IBA; ISO
- Slc44a2 (solute carrier family 44 member 2): enables, ISS; ISO
- Slc44a4 (solute carrier family 44, member 4): enables, ISS; IEA; ISO

Genes annotated directly: enables, IEA; ISO (4):
- Flvcr1 (FLVCR choline and heme transporter 1)
- Slc25a48 (solute carrier family 25, member 48)
- Slc35f2 (solute carrier family 35, member F2)
- Slc44a5 (solute carrier family 44, member 5)

Shown not to apply (1):
- Slc44a2 : enables, ISO
